Organism: Homo sapiens
Source: Harmonizome dataset GeneRIF Biological Term Annotations
Set type: biological term
Association: gene-biological term associations from literature-supported statements describing functions of genes
Measurement: association by literature curation

Genes (19):
NRIP1 AHR PER1 APC SUMO1 CRY2 NR1H3 PPARD GSTP1 DBP E2F1 FHL1 PER3 ESR2 ESR1 BMAL1 PER2 NCOA3 NR1H2

Gene set: rip140
